GO term: negative regulation of pancreatic juice secretion
Species: Sus scrofa
Database: Gene Ontology annotations
Description: Any process that decreases the rate, frequency or extent of pancreatic juice secretion, the regulated release of pancreatic juice by the exocrine pancreas into the upper part of the intestine.
Identifier: GO:0090188
Parent terms: is a negative regulation of secretion; is a negative regulation of digestive system process; is a regulation of pancreatic juice secretion
Regulates: negatively regulates pancreatic juice secretion
Aspect: biological process
Evidence codes: IEA electronic annotation

Genes annotated directly (2):
- NR1H3 (nuclear receptor subfamily 1 group H member 3): involved in, IEA
- WNK3 (WNK lysine deficient protein kinase 3): involved in, IEA
